Phenotype: filamentous growth: decreased (N-acetyl-D-glucosamine)
Species: Candida albicans SC5314
Database: Candida Genome Database phenotype annotations
Parent terms: is a filamentous growth: decreased

Genes whose perturbation gives this phenotype (1):
- GCN2 (serine/threonine-protein kinase): null, homozygous diploid, classical genetics, mutant is not filamentous on GlcNAc PMID:22406769
